Structure: ABprapppa
Species: Caenorhabditis elegans
Database: WormBase anatomy annotations
Description: embryonic cell
Identifier: WBbt:0005909
Parent terms: is a embryonic cell

Genes expressed here (8):
- hlh-14 (Helix-loop-helix protein 14): WBPaper00006354
- nhr-2 (Nuclear hormone receptor family member nhr-2): uncertain, WBPaper00002779
- egl-18 (Putative transcription factor egl-18): WBPaper00004833
- elt-6 (Transcription factor elt-6): WBPaper00040986; WBPaper00004833
- hlh-2 (Helix-loop-helix protein hlh-2): WBPaper00002826
- ten-1 (EGF-like domain-containing protein;Teneurin-1;Tox-GHH domain-containing protein): WBPaper00025239
- hcp-3 (Histone H3-like centromeric protein hcp-3): uncertain, WBPaper00005281
- cnd-1 (Neurogenic differentiation factor 1): WBPaper00031983

Genes expressed here: WBPaper00040986 (21):
- myrf-2 (Myelin regulatory factor homolog 2, N-terminal)
- dhhc-10 (Palmitoyltransferase)
- rbm-26 (C3H1-type domain-containing protein;RRM domain-containing protein)
- zip-8 (bZIP transcription factor 8)
- dpl-1 (Transcription factor dpl-1)
- nhr-25 (Nuclear hormone receptor family member nhr-25)
- dsl-1 (Delta-like protein dsl-1)
- sma-9 (Transcription factor sma-9)
- madf-10 (MADF domain-containing protein)
- fkh-4 (Forkhead box protein fkh-4)
- cdc-5L (Cell division cycle 5-like protein)
- ceh-41 (Homeobox domain-containing protein)
- die-1 (C2H2-type domain-containing protein)
- lin-26 (Transcription factor lin-26)
- R144.3 (C2H2-type domain-containing protein)
- pbrm-1 (Bromo domain-containing protein;HMG box domain-containing protein)
- nhr-49 (NR LBD domain-containing protein;Nuclear hormone receptor family member nhr-49)
- saeg-2 (Suppressor of activated egl-4 protein 2)
- C25D7.10 (TPT domain-containing protein)
- ceh-21 (Homeobox protein ceh-21)
- pax-3 (Paired box protein 3 homolog)
